# hepatocellular carcinoma (part 1 of 2)

Organism: Danio rerio
Source: Alliance of Genome Resources disease annotations
Evidence codes: IEA electronic annotation; TAS traceable author statement

A liver carcinoma that has material basis in undifferentiated hepatocytes and located in the liver.

Associated genes (588):
- abca1a: marker via orthology, IEA based on Abca1 (Rno); IEA based on ABCA1 (Hsa)
- abca1b: marker via orthology, IEA based on ABCA1 (Hsa)
- abcb4: implicated via orthology, IEA based on ABCB1 (Hsa); IEA based on Abcb4 (Mmu)
- abcc3: marker via orthology, IEA based on Abcc3 (Rno)
- abce1: marker via orthology, IEA based on ABCE1 (Hsa)
- ace: implicated via orthology, IEA based on ACE (Hsa)
- acer3: marker via orthology, IEA based on ACER3 (Hsa)
- adipoqa: implicated via orthology, IEA based on ADIPOQ (Hsa)
- adipoqb (adiponectin, C1Q and collagen domain containing, b): implicated via orthology, IEA based on ADIPOQ (Hsa)
- ak3: marker via orthology, IEA based on AK3 (Hsa)
- akr1b1.1: marker via orthology, IEA based on AKR1B1 (Hsa), Akr1b1 (Rno)
- akr1b1.2: marker via orthology, IEA based on AKR1B1 (Hsa), Akr1b1 (Rno)
- akt1: marker via orthology, IEA based on Akt1 (Rno); IEA based on AKT1 (Hsa)
- akt2: marker via orthology, IEA based on Akt2 (Rno)
- aldh2.1: marker via orthology, IEA based on ALDH2 (Hsa) | implicated via orthology, IEA based on ALDH2 (Hsa)
- aldh2.2: marker via orthology, IEA based on ALDH2 (Hsa) | implicated via orthology, IEA based on ALDH2 (Hsa)
- aldh7a1: marker via orthology, IEA based on ALDH7A1 (Hsa)
- aldoca: marker via orthology, IEA based on Aldoc (Rno)
- aldocb: marker via orthology, IEA based on Aldoc (Rno)
- alx4a: marker via orthology, IEA based on ALX4 (Hsa) | implicated via orthology, IEA based on ALX4 (Hsa)
- alx4b: implicated via orthology, IEA based on ALX4 (Hsa) | marker via orthology, IEA based on ALX4 (Hsa)
- anxa2a: marker via orthology, IEA based on ANXA2 (Hsa)
- anxa2b: marker via orthology, IEA based on ANXA2 (Hsa)
- anxa6: marker via orthology, IEA based on ANXA6 (Hsa)
- apc: implicated via orthology, IEA based on APC (Hsa), Apc (Mmu)
- apex1: marker via orthology, IEA based on Apex1 (Rno)
- apoa1a: marker via orthology, IEA based on APOA1 (Hsa)
- apoa1b: marker via orthology, IEA based on APOA1 (Hsa)
- apoa4a: marker via orthology, IEA based on APOA4 (Hsa)
- apoa4b.1: marker via orthology, IEA based on APOA4 (Hsa)
- apoa4b.2: marker via orthology, IEA based on APOA4 (Hsa)
- apoa4b.3: marker via orthology, IEA based on APOA4 (Hsa)
- apoc1: marker via orthology, IEA based on APOC1 (Hsa)
- apoc2: marker via orthology, IEA based on APOC2 (Hsa)
- apoc4: marker via orthology, IEA based on APOC4 (Hsa)
- aprt: marker via orthology, IEA based on Aprt (Rno)
- arg1 (arginase 1): implicated via orthology, IEA based on ARG1 (Hsa) | marker via orthology, IEA based on ARG1 (Hsa)
- arhgap44a: marker via orthology, IEA based on ARHGAP44 (Hsa)
- arhgap44b: marker via orthology, IEA based on ARHGAP44 (Hsa)
- arid1aa: marker via orthology, IEA based on ARID1A (Hsa) | implicated via orthology, IEA based on ARID1A (Hsa)
- arid1ab: marker via orthology, IEA based on ARID1A (Hsa) | implicated via orthology, IEA based on ARID1A (Hsa)
- arid2: implicated via orthology, IEA based on ARID2 (Hsa) | marker via orthology, IEA based on ARID2 (Hsa)
- arrb2b: marker via orthology, IEA based on Arrb2 (Rno)
- asl: marker via orthology, IEA based on ASL (Hsa)
- aspm: marker via orthology, IEA based on ASPM (Hsa)
- ass1: implicated via orthology, IEA based on ASS1 (Hsa) | marker via orthology, IEA based on ASS1 (Hsa)
- atg101: marker via orthology, IEA based on ATG101 (Hsa)
- atp5pb: marker via orthology, IEA based on ATP5PB (Hsa)
- atp7b: implicated via orthology, IEA based on Atp7b (Rno)
- axin1: implicated via orthology, IEA based on AXIN1 (Hsa) | marker via orthology, IEA based on AXIN1 (Hsa)
- axin2: marker via orthology, IEA based on AXIN2 (Hsa)
- azin1a (antizyme inhibitor 1a): implicated via orthology, IEA based on AZIN1 (Hsa)
- azin1b: implicated via orthology, IEA based on AZIN1 (Hsa)
- banf1: marker via orthology, IEA based on BANF1 (Hsa), Banf1 (Rno)
- baxa: marker via orthology, IEA based on Bax (Rno)
- bcl2a: marker via orthology, IEA based on Bcl2 (Rno)
- bcl2l1: marker via orthology, IEA based on Bcl2l1 (Rno)
- bcorl1: marker via orthology, IEA based on BCORL1 (Hsa)
- becn1: implicated, TAS (hza56) PMID:32102330
- bhmt: marker via orthology, IEA based on BHMT2 (Hsa); IEA based on BHMT (Hsa)
- birc2: implicated via orthology, IEA based on BIRC3 (Hsa) | marker via orthology, IEA based on BIRC3 (Hsa)
- blzf1: marker via orthology, IEA based on BLZF1 (Hsa)
- bmi1a: implicated via orthology, IEA based on BMI1 (Hsa)
- bmi1b: implicated via orthology, IEA based on BMI1 (Hsa)
- c3a.1: marker via orthology, IEA based on C3 (Rno)
- c3a.2: marker via orthology, IEA based on C3 (Rno)
- c3a.4: marker via orthology, IEA based on C3 (Rno)
- ca12: marker via orthology, IEA based on CA12 (Hsa)
- ca9: marker via orthology, IEA based on CA9 (Hsa)
- cab39: marker via orthology, IEA based on CAB39 (Hsa) | implicated via orthology, IEA based on CAB39 (Hsa)
- cad: marker via orthology, IEA based on Cad (Rno)
- cadm1a: marker via orthology, IEA based on Cadm1 (Rno)
- cadm1b (cell adhesion molecule 1b): marker via orthology, IEA based on Cadm1 (Rno)
- cadm2a: marker via orthology, IEA based on CADM2 (Hsa)
- cadm2b: marker via orthology, IEA based on CADM2 (Hsa)
- calr: implicated via orthology, IEA based on CALR (Hsa) | marker via orthology, IEA based on CALR (Hsa)
- calr3a: marker via orthology, IEA based on CALR (Hsa) | implicated via orthology, IEA based on CALR (Hsa)
- camk2n1a: marker via orthology, IEA based on CAMK2N1 (Hsa)
- camk2n1b: marker via orthology, IEA based on CAMK2N1 (Hsa)
- camk2n2a: marker via orthology, IEA based on CAMK2N1 (Hsa)
- capn3a (calpain 3a, (p94)): marker via orthology, IEA based on Capn3 (Rno)
- carm1: marker via orthology, IEA based on Carm1 (Rno)
- casp3a: marker via orthology, IEA based on Casp3 (Rno)
- casp3b: marker via orthology, IEA based on Casp3 (Rno)
- casp8 (caspase 8, apoptosis-related cysteine peptidase): implicated via orthology, IEA based on CASP8 (Hsa) | marker via orthology, IEA based on Casp8 (Rno)
- cat: implicated via orthology, IEA based on CAT (Hsa)
- cbfb: marker via orthology, IEA based on CBFB (Hsa)
- cbl (Cbl proto-oncogene): marker via orthology, IEA based on CBL (Hsa)
- cbx2: marker via orthology, IEA based on CBX2 (Hsa)
- cbx4: implicated via orthology, IEA based on CBX4 (Hsa) | marker via orthology, IEA based on CBX4 (Hsa)
- cbx7a: marker via orthology, IEA based on CBX7 (Hsa)
- cbx7b: marker via orthology, IEA based on CBX7 (Hsa)
- ccl35.1: implicated via orthology, IEA based on CCL5 (Hsa)
- ccl35.2: implicated via orthology, IEA based on CCL5 (Hsa)
- ccl38.1: marker via orthology, IEA based on CCL2 (Hsa)
- ccl38.6: marker via orthology, IEA based on CCL2 (Hsa)
- ccnd1: implicated via orthology, IEA based on CCND1 (Hsa)
- ccnd2a: marker via orthology, IEA based on CCND2 (Hsa) | implicated via orthology, IEA based on CCND2 (Hsa)
- ccnd2b: implicated via orthology, IEA based on CCND2 (Hsa) | marker via orthology, IEA based on CCND2 (Hsa)
- ccne1: marker via orthology, IEA based on Ccne1 (Rno)
- ccng1: marker via orthology, IEA based on CCNG1 (Hsa); IEA based on Ccng1 (Rno) | implicated via orthology, IEA based on CCNG1 (Hsa), Ccng1 (Rno)
- cd28: implicated via orthology, IEA based on CTLA4 (Hsa) | marker via orthology, IEA based on CTLA4 (Hsa)
- cd68: marker via orthology, IEA based on CD68 (Hsa)
- cdca8: marker via orthology, IEA based on CDCA8 (Hsa)
- cdh1: implicated via orthology, IEA based on CDH1 (Hsa), Cdh1 (Rno) | marker via orthology, IEA based on CDH1 (Hsa)
- cdh28: implicated via orthology, IEA based on Cdh1 (Rno)
- cdh31: implicated via orthology, IEA based on Cdh1 (Rno)
- cdk1: marker via orthology, IEA based on CDK1 (Hsa)
- cdk12: marker via orthology, IEA based on CDK12 (Hsa)
- cdk13: implicated via orthology, IEA based on CDK13 (Hsa)
- cdk4 (cyclin dependent kinase 4): marker via orthology, IEA based on Cdk4 (Rno)
- cdkn1a: implicated via orthology, IEA based on Cdkn1a (Mmu)
- cdkn1ca: marker via orthology, IEA based on CDKN1C (Hsa)
- cdkn1cb: marker via orthology, IEA based on CDKN1C (Hsa)
- cdkn2: marker via orthology, IEA based on CDKN2A (Hsa)
- cdkn3: implicated via orthology, IEA based on CDKN3 (Hsa) | marker via orthology, IEA based on CDKN3 (Hsa)
- cebpb: marker via orthology, IEA based on CEBPB (Hsa)
- cep164 (centrosomal protein 164): implicated via orthology, IEA based on CEP164 (Hsa)
- cers2a: implicated via orthology, IEA based on LAG1 (Sce)
- cers2b: implicated via orthology, IEA based on LAG1 (Sce)
- cers3b: implicated via orthology, IEA based on LAG1 (Sce)
- cers4a: implicated via orthology, IEA based on LAG1 (Sce)
- cers4b (ceramide synthase 4b): implicated via orthology, IEA based on LAG1 (Sce)
- cers5: implicated via orthology, IEA based on LAG1 (Sce)
- ces2a: marker via orthology, IEA based on CES1 (Hsa)
- chd4a (chromodomain helicase DNA binding protein 4a): marker via orthology, IEA based on CHD4 (Hsa)
- chd4b: marker via orthology, IEA based on CHD4 (Hsa)
- chd5: marker via orthology, IEA based on CHD5 (Hsa)
- ckap4 (cytoskeleton associated protein 4): marker via orthology, IEA based on CKAP4 (Hsa)
- cldn1: marker via orthology, IEA based on CLDN1 (Hsa), Cldn1 (Rno)
- clptm1l: implicated via orthology, IEA based on CLPTM1L (Hsa)
- col18a1a: implicated via orthology, IEA based on Col18a1 (Rno)
- col18a1b: implicated via orthology, IEA based on Col18a1 (Rno)
- cops5: marker via orthology, IEA based on COPS5 (Hsa)
- cps1: marker via orthology, IEA based on CPS1 (Hsa)
- csf1ra: marker via orthology, IEA based on CSF1R (Hsa) | implicated via orthology, IEA based on CSF1R (Hsa)
- csf1rb: marker via orthology, IEA based on CSF1R (Hsa) | implicated via orthology, IEA based on CSF1R (Hsa)
- csk: marker via orthology, IEA based on CSK (Hsa), Csk (Rno)
- ctnnb1: implicated via orthology, IEA based on CTNNB1 (Hsa)
- ctnnb2: implicated via orthology, IEA based on CTNNB1 (Hsa)
- ctsba: implicated via orthology, IEA based on Ctsb (Rno)
- ctsbb: implicated via orthology, IEA based on Ctsb (Rno)
- ctsl.1 (cathepsin L.1): implicated via orthology, IEA based on Ctsl (Rno)
- ctsla: implicated via orthology, IEA based on Ctsl (Rno)
- ctslb.4: implicated via orthology, IEA based on Ctsl (Rno)
- cux1a: marker via orthology, IEA based on CUX1 (Hsa)
- cux1b: marker via orthology, IEA based on CUX1 (Hsa)
- cxcl8a: implicated via orthology, IEA based on CXCL8 (Hsa) | marker via orthology, IEA based on CXCL8 (Hsa)
- cxcl8b.1: marker via orthology, IEA based on CXCL8 (Hsa) | implicated via orthology, IEA based on CXCL8 (Hsa)
- cxcl8b.3: marker via orthology, IEA based on CXCL8 (Hsa) | implicated via orthology, IEA based on CXCL8 (Hsa)
- cxcr4a: marker via orthology, IEA based on CXCR4 (Hsa)
- cxcr4b: marker via orthology, IEA based on CXCR4 (Hsa)
- cyp26b1: marker via orthology, IEA based on CYP26B1 (Hsa)
- cyp2y3: implicated via orthology, IEA based on CYP2C19 (Hsa); IEA based on CYP2E1 (Hsa)
- dab2ipa: marker via orthology, IEA based on DAB2IP (Hsa)
- dab2ipb: marker via orthology, IEA based on DAB2IP (Hsa)
- ddr1: marker via orthology, IEA based on DDR1 (Hsa)
- ddr2a: marker via orthology, IEA based on DDR2 (Hsa)
- ddr2b: marker via orthology, IEA based on DDR2 (Hsa)
- ddx3xa (DEAD-box helicase 3 X-linked a): marker via orthology, IEA based on DDX3X (Hsa)
- ddx3xb: marker via orthology, IEA based on DDX3X (Hsa)
- dicer1: implicated via orthology, IEA based on DICER1 (Hsa)
- dmgdh: marker via orthology, IEA based on DMGDH (Hsa)
- dnmt3aa: marker via orthology, IEA based on DNMT3A (Hsa)
- dnmt3ab: marker via orthology, IEA based on DNMT3A (Hsa)
- dnmt3ba: marker via orthology, IEA based on DNMT3B (Hsa)
- dnmt3bb.1: marker via orthology, IEA based on DNMT3B (Hsa)
- dnmt3bb.2: marker via orthology, IEA based on DNMT3B (Hsa)
- dnmt3bb.3: marker via orthology, IEA based on DNMT3B (Hsa)
- dre-mir-139: marker via orthology, IEA based on MIR139 (Hsa)
- dre-mir-152: marker via orthology, IEA based on MIR152 (Hsa)
- dre-mir-21-1 (microRNA 21-1): marker via orthology, IEA based on MIR21 (Hsa)
- dre-mir-21-2: marker via orthology, IEA based on MIR21 (Hsa)
- dre-mir-96: marker via orthology, IEA based on MIR96 (Hsa)
- dynlrb1: marker via orthology, IEA based on DYNLRB1 (Hsa)
- dynlrb2: marker via orthology, IEA based on DYNLRB2 (Hsa)
- e2f1: implicated via orthology, IEA based on E2F1 (Hsa)
- efemp1: marker via orthology, IEA based on EFEMP1 (Hsa)
- eftud2: implicated via orthology, IEA based on EFTUD2 (Hsa)
- egf: implicated via orthology, IEA based on EGF (Hsa)
- egfra: marker via orthology, IEA based on EGFR (Hsa)
- egfrb: marker via orthology, IEA based on EGFR (Hsa)
- enah: marker via orthology, IEA based on ENAH (Hsa)
- eng: marker via orthology, IEA based on Eng (Rno)
- ep300a: marker via orthology, IEA based on Ep300 (Rno)
- ep300b: marker via orthology, IEA based on Ep300 (Rno)
- epcam (epithelial cell adhesion molecule): marker via orthology, IEA based on EPCAM (Hsa)
- epoa: marker via orthology, IEA based on EPO (Hsa)
- epob (erythropoietin b): marker via orthology, IEA based on EPO (Hsa)
- epx: implicated via orthology, IEA based on MPO (Hsa)
- erbb3a: marker via orthology, IEA based on ERBB3 (Hsa)
- erbb3b: marker via orthology, IEA based on ERBB3 (Hsa)
- erbb4a: implicated via orthology, IEA based on ERBB4 (Hsa)
- erbb4b: implicated via orthology, IEA based on ERBB4 (Hsa)
- ercc1: marker via orthology, IEA based on ERCC1 (Hsa)
- ercc2 (ERCC excision repair 2, TFIIH core complex helicase subunit): implicated via orthology, IEA based on ERCC2 (Hsa)
- ern1: implicated via orthology, IEA based on ERN1 (Hsa)
- ern2: implicated via orthology, IEA based on ERN1 (Hsa)
- eslec: marker via orthology, IEA based on REG3A (Hsa)
- ezh2: marker via orthology, IEA based on EZH2 (Hsa) | implicated via orthology, IEA based on EZH2 (Hsa)
- f2: marker via orthology, IEA based on F2 (Hsa)
- fas: marker via orthology, IEA based on FAS (Hsa), Fas (Rno)
- faslg (Fas ligand (TNF superfamily, member 6)): marker via orthology, IEA based on FASLG (Hsa)
- fbxo11a: marker via orthology, IEA based on FBXO11 (Hsa)
- fbxo11b: marker via orthology, IEA based on FBXO11 (Hsa)
- fes: implicated via orthology, IEA based on FES (Hsa)
- fgf19: implicated via orthology, IEA based on FGF19 (Hsa)
- fgfr1a: implicated via orthology, IEA based on FGFR1 (Hsa)
- fgfr1b: implicated via orthology, IEA based on FGFR1 (Hsa)
- fgfr2: implicated via orthology, IEA based on FGFR2 (Hsa)
- fgfr4: marker via orthology, IEA based on FGFR4 (Hsa)
- fhit: implicated via orthology, IEA based on Fhit (Rno)
- flt3: implicated via orthology, IEA based on FLT3 (Hsa)
- fosl2: marker via orthology, IEA based on FOSL2 (Hsa)
- fosl2l: marker via orthology, IEA based on FOSL2 (Hsa)
- foxa1: implicated via orthology, IEA based on FOXA1 (Hsa) | marker via orthology, IEA based on FOXA1 (Hsa)
- foxm1: implicated via orthology, IEA based on Foxm1 (Mmu)
- foxo1a: marker via orthology, IEA based on FOXO1 (Hsa)
- foxo1b: marker via orthology, IEA based on FOXO1 (Hsa)
- foxp1b: marker via orthology, IEA based on Foxp1 (Rno)
- foxp3a: marker via orthology, IEA based on FOXP3 (Hsa)
- foxp3b: marker via orthology, IEA based on FOXP3 (Hsa)
- fth1a: marker via orthology, IEA based on Fth1 (Rno)
- fth1b: marker via orthology, IEA based on Fth1 (Rno)
- fubp1: marker via orthology, IEA based on FUBP1 (Hsa)
- g6pc1a.1 (glucose-6-phosphatase catalytic subunit 1a, tandem duplicate 1): implicated via orthology, IEA based on G6PC1 (Hsa)
- g6pc1a.2: implicated via orthology, IEA based on G6PC1 (Hsa)
- g6pc1b: implicated via orthology, IEA based on G6PC1 (Hsa)
- g6pd: marker via orthology, IEA based on G6pd (Rno); IEA based on G6PD (Hsa)
- gc: implicated via orthology, IEA based on GC (Hsa)
- ggt1a: marker via orthology, IEA based on GGT1 (Hsa)
- ggt1b: marker via orthology, IEA based on GGT1 (Hsa)
- gjb8: implicated via orthology, IEA based on Gjb2 (Rno)
- gnmt: implicated via orthology, IEA based on Gnmt (Mmu)
- golm1: marker via orthology, IEA based on GOLM1 (Hsa)
- gpc1a: marker via orthology, IEA based on GPC1 (Hsa)
- gpc1b: marker via orthology, IEA based on GPC1 (Hsa)
- gpc3: marker via orthology, IEA based on GPC3 (Hsa) | implicated via orthology, IEA based on Gpc3 (Rno)
- gpx1a: implicated via orthology, IEA based on GPX1 (Hsa)
- gpx1b: implicated via orthology, IEA based on GPX1 (Hsa)
- gpx3: marker via orthology, IEA based on GPX3 (Hsa) | implicated via orthology, IEA based on GPX3 (Hsa)
- grb7: marker via orthology, IEA based on GRB7 (Hsa)
- gstm.1: implicated via orthology, IEA based on GSTM1 (Hsa)
- gstm.2: implicated via orthology, IEA based on GSTM1 (Hsa)
- gstp1.1: marker via orthology, IEA based on GSTP1 (Hsa)
- gstp1.2: marker via orthology, IEA based on GSTP1 (Hsa)
- gstt1a: implicated via orthology, IEA based on GSTT1 (Hsa)
- gstt1b: implicated via orthology, IEA based on GSTT1 (Hsa)
- hamp: implicated via orthology, IEA based on HAMP (Hsa), Hamp (Rno)
- havcr1: marker via orthology, IEA based on HAVCR1 (Hsa)
- havcr2: implicated via orthology, IEA based on HAVCR2 (Hsa)
- hbl1: implicated via orthology, IEA based on MBL2 (Hsa) | marker via orthology, IEA based on MBL2 (Hsa)
- hbl2: implicated via orthology, IEA based on MBL2 (Hsa) | marker via orthology, IEA based on MBL2 (Hsa)
- hbl4 (hexose-binding lectin 4): implicated via orthology, IEA based on MBL2 (Hsa) | marker via orthology, IEA based on MBL2 (Hsa)
- hdac4: marker via orthology, IEA based on HDAC4 (Hsa)
- hif1aa (hypoxia inducible factor 1 subunit alpha a): marker via orthology, IEA based on HIF1A (Hsa) | implicated via orthology, IEA based on Hif1a (Rno)
- hif1ab: marker via orthology, IEA based on HIF1A (Hsa) | implicated via orthology, IEA based on Hif1a (Rno)
- hmgcs1: marker via orthology, IEA based on HMGCS2 (Hsa)
- hnf1a: implicated via orthology, IEA based on HNF1A (Hsa), Hnf1a (Rno)
- hnf4a: marker via orthology, IEA based on HNF4A (Hsa), Hnf4a (Rno)
- hnrnpa1a: marker via orthology, IEA based on HNRNPA1 (Hsa)
- hnrnpa1b: marker via orthology, IEA based on HNRNPA1 (Hsa)
- hnrnpaba: implicated via orthology, IEA based on HNRNPAB (Hsa)
- hnrnpabb: implicated via orthology, IEA based on HNRNPAB (Hsa)
- hnrnpd (heterogeneous nuclear ribonucleoprotein D): marker via orthology, IEA based on HNRNPD (Hsa), Hnrnpd (Rno)
- hnrnph1: marker via orthology, IEA based on HNRNPH1 (Hsa)
- hnrnph1l: marker via orthology, IEA based on HNRNPH1 (Hsa)
- hnrnpl: implicated via orthology, IEA based on HNRNPL (Hsa)
- hnrnpl2: implicated via orthology, IEA based on HNRNPL (Hsa)
- hp: marker via orthology, IEA based on HP (Hsa)
- hprt1: marker via orthology, IEA based on Hprt1 (Rno)
- hrasa: implicated via orthology, IEA based on HRAS (Hsa)
- hrasb: implicated via orthology, IEA based on HRAS (Hsa)
- htra1a: marker via orthology, IEA based on HTRA1 (Hsa)
- htra1b (HtrA serine peptidase 1b): marker via orthology, IEA based on HTRA1 (Hsa)
- icam3: marker via orthology, IEA based on ICAM1 (Hsa)
- idh2: marker via orthology, IEA based on IDH2 (Hsa)
- ier2a: marker via orthology, IEA based on IER2 (Hsa)
- ier2b: marker via orthology, IEA based on IER2 (Hsa)
- ifnphi2: implicated via orthology, IEA based on IFNA1 (Hsa), IFNA2 (Hsa)
- ifnphi3: implicated via orthology, IEA based on IFNA1 (Hsa), IFNA2 (Hsa)
- igf1ra: implicated via orthology, IEA based on IGF1R (Hsa)
- igf1rb: implicated via orthology, IEA based on IGF1R (Hsa)
- igf2a: implicated via orthology, IEA based on IGF2 (Hsa) | marker via orthology, IEA based on Igf2 (Rno)
- igf2b: implicated via orthology, IEA based on IGF2 (Hsa) | marker via orthology, IEA based on Igf2 (Rno)
- igf2r: implicated via orthology, IEA based on IGF2R (Hsa)
- ikbkg: marker via orthology, IEA based on IKBKG (Hsa)
- ikzf1: marker via orthology, IEA based on IKZF1 (Hsa)
- il10: implicated via orthology, IEA based on IL10 (Hsa), Il10 (Rno)
- il12a: implicated via orthology, IEA based on IL12A (Hsa)
- il15ra: marker via orthology, IEA based on IL15RA (Hsa)
- il1b: implicated via orthology, IEA based on IL1B (Hsa)
- il21: implicated via orthology, IEA based on IL21 (Hsa)
- il6: implicated via orthology, IEA based on IL6 (Hsa) | marker via orthology, IEA based on Il6 (Rno)
- il6st: marker via orthology, IEA based on Il6st (Rno)
- ing3 (inhibitor of growth family, member 3): implicated via orthology, IEA based on Ing3 (Rno)
- ing4: implicated via orthology, IEA based on YNG2 (Sce)
- insra: marker via orthology, IEA based on INSR (Hsa), Insr (Rno) | implicated via orthology, IEA based on Insr (Rno)
- insrb: implicated via orthology, IEA based on Insr (Rno) | marker via orthology, IEA based on INSR (Hsa), Insr (Rno)
- iqgap2: implicated via orthology, IEA based on Iqgap2 (Mmu)
- itih3b.1: marker via orthology, IEA based on ITIH4 (Hsa)
- itih3b.2: marker via orthology, IEA based on ITIH4 (Hsa)
- jag1a: marker via orthology, IEA based on JAG1 (Hsa)
- jag1b: marker via orthology, IEA based on JAG1 (Hsa)
- jak1: implicated via orthology, IEA based on JAK1 (Hsa)
- jak2a: marker via orthology, IEA based on JAK2 (Hsa), Jak2 (Rno) | implicated via orthology, IEA based on Jak2 (Rno)
- jak2b: implicated via orthology, IEA based on Jak2 (Rno) | marker via orthology, IEA based on JAK2 (Hsa), Jak2 (Rno)
- jund (JunD proto-oncogene, AP-1 transcription factor subunit): marker via orthology, IEA based on JUND (Hsa)
- kat2b: marker via orthology, IEA based on KAT2B (Hsa)
- kcnh1a: marker via orthology, IEA based on KCNH1 (Hsa)
- kcnh1b: marker via orthology, IEA based on KCNH1 (Hsa)
- kdm1a: marker via orthology, IEA based on KDM1A (Hsa)

Identifier: DOID:684
Synonyms: adult liver cancer; adult liver cancers; HCC; hepatocellular cancer; hepatocellular cancers; hepatocellular carcinomas
Parent terms: is a adenocarcinoma; is a liver carcinoma
Child terms with annotated genes: Ruijs-Aalfs syndrome (1); fibrolamellar carcinoma (7); hepatocellular clear cell carcinoma (6); aflatoxins-related hepatocellular carcinoma (6)
